# positive regulation of uterine smooth muscle contraction (GO:0070474)

Organism: Mus musculus
Source: miEAA, GO Annotations indirect mature

microRNAs (39):
- mmu-miR-10a-5p
- mmu-miR-10b-5p
- mmu-miR-1187
- mmu-miR-1192
- mmu-miR-185-5p
- mmu-miR-24-3p
- mmu-miR-290a-5p
- mmu-miR-292a-5p
- mmu-miR-297a-5p
- mmu-miR-297b-3p
- mmu-miR-3062-5p
- mmu-miR-30e-5p
- mmu-miR-339-5p
- mmu-miR-3473a
- mmu-miR-377-3p
- mmu-miR-466a-3p
- mmu-miR-466a-5p
- mmu-miR-466d-3p
- mmu-miR-466d-5p
- mmu-miR-466e-3p
- mmu-miR-466e-5p
- mmu-miR-466h-5p
- mmu-miR-466i-5p
- mmu-miR-466j
- mmu-miR-466k
- mmu-miR-466l-5p
- mmu-miR-466m-5p
- mmu-miR-466n-3p
- mmu-miR-466n-5p
- mmu-miR-466p-5p
- mmu-miR-466q
- mmu-miR-467g
- mmu-miR-495-3p
- mmu-miR-669f-3p
- mmu-miR-669m-3p
- mmu-miR-669m-5p
- mmu-miR-706
- mmu-miR-758-3p
- mmu-miR-882
